renal filtration
Canis lupus familiaris, Gene Ontology annotations

A renal system process in which fluid circulating through the body is filtered through a barrier system.

Identifier: GO:0097205
Parent terms: is a renal system process
Child terms with annotated genes: glomerular filtration (7)
Aspect: biological process
Evidence codes: IEA electronic annotation

Genes annotated directly (1):
- ITGA3 (integrin subunit alpha 3): involved in, IEA

Further genes annotated to more specific terms (7):
- CD34 (CD34 molecule)
- EDN1 (endothelin 1)
- EDNRA (endothelin receptor type A)
- JCHAIN (joining chain of multimeric IgA and IgM)
- MCAM (melanoma cell adhesion molecule)
- MYO1E (myosin IE)
- TBC1D8B (TBC1 domain family member 8B)
